# combined oxidative phosphorylation deficiency 35

Organism: Drosophila melanogaster
Source: Alliance of Genome Resources disease annotations
Evidence codes: IEA electronic annotation

A combined oxidative phosphorylation deficiency characterized by global developmental delay with intellectual disability, microcephaly, and early-onset seizures that has material basis in homozygous or compound heterozygous mutation in the TRIT1 gene on chromosome 1p34.2.

Associated genes (1):
- CG31381 (uncharacterized protein): implicated via orthology, IEA based on MOD5 (Sce), TRIT1 (Hsa)

Identifier: DOID:0111464
Synonyms: COXPD35; TRIT1 DEFICIENCY; TRIT1-RELATED CONDITION
Parent terms: is a autosomal recessive disease; is a combined oxidative phosphorylation deficiency
